# protein targeting (GO:0006605)

Organism: Caenorhabditis elegans
Source: WormEnrichr library GO Biological Process AutoRIF Predicted zscore
Set type: genes predicted for the term from their co-expression with genes already linked to it

Genes (200):
aakg-5, acl-9, air-1, anat-1, arl-8, arle-14, arv-1, asd-1, B0001.4, bath-41, blos-4, btb-19, C01G5.5, C02F5.13, C04B4.2, C05C10.5, C09G9.1, C09H10.5, C14C11.7, C16C10.1, C16C8.12, C17G10.13, C27C12.3, C27D8.4, C33A11.2,
C47B2.2, C48B4.9, C49C3.6, C50B6.3, ccm-3, ccz-1, cdc-25.1, ced-2, cfim-1, cks-1, cpna-3, cpsf-4, cyb-2.1, cyb-2.2, D1007.4, D2030.8, daf-18, dhfr-1, dmd-9, dnc-6, dscc-1, dvc-1, ekl-4, F07H5.10, F08F3.6,
F09G2.2, F12A10.8, F14H3.5, F26G5.1, F30A10.3, F31B9.3, F32D1.7, F35C11.5, F36D4.5, F47D12.9, F48A11.4, F48C1.5, F53F10.8, F54D10.5, F58B3.6, fem-2, frh-1, fsn-1, gex-5, gln-6, gras-1, gtf-2H2C, haps-1, hil-4, his-74,
hxk-1, ing-3, ipla-6, jmjd-2, K05C4.7, K07A1.17, K09E3.7, let-70, lin-54, lmd-1, lst-1, lst-4, M01E5.3, M01E5.4, M151.3, mbk-2, mdt-28, meg-2, mei-1, mex-5, mex-6, mff-2, mif-3, mina-1, mrg-1,
mvb-12, nhr-20, nmat-2, npp-18, nse-1, num-1, nyn-2, oma-2, ooc-3, oops-1, otub-1, otub-4, pal-1, pas-6, pdp-1, pfn-1, pho-5, picc-1, pie-1, pigc-1, pigu-1, plin-1, plp-1, pos-1, pph-4.2,
pqn-51, prom-1, prx-14, psf-3, puf-6, pzf-1, R02F2.4, R05H10.3, rab-8, rft-2, rnf-5, rnh-1.2, rnp-1, rpn-3, rpn-7, sam-4, sao-1, set-14, slrp-1, snpn-1, spat-1, spn-4, srdf-3, ssup-72, suds-3,
sup-17, supr-1, T09B9.1, T12G3.6, T13F2.6, T27A8.2, T28D9.4, tag-266, tag-321, tbp-1, tbx-36, tdpt-1, tmem-39, ubc-9, ucp-4, ulp-4, vamp-7, vps-29, W02D3.4, W02D7.5, W02D9.2, W02D9.4, W03C9.2, W05F2.3, W06D11.3,
W08E12.7, wdr-4, xpo-2, Y106G6H.8, Y110A2AR.1, Y11D7A.7, Y18D10A.11, Y37E11AM.2, Y39B6A.13, Y45G5AL.1, Y4C6B.1, Y50D4C.6, Y52E8A.2, Y57G11C.33, Y73B6BL.23, Y73E7A.6, Y75D11A.3, Y87G2A.18, ZC53.1, zer-1, zipt-11, ZK616.5, ZK632.9, ztf-8, zyg-11
